# HTT

Organism: Homo sapiens
Source: Enrichr library BioPlex 2017
Set type: proteins that physically interact with the named protein or belong to its complex
Resource: http://bioplex.hms.harvard.edu/

Genes (13):
C5AR2, CRYL1, FEZ1, HLA-B, IL17RA, MPP1, NPY2R, OPRM1, PRMT2, RAB30, SNX21, SYT12, TKT
